SF767
Homo sapiens, Harmonizome dataset CCLE Cell Line Gene Expression Profiles

Human glioblastoma cell line. (BRENDA Tissue and Enzyme Source Ontology, BTO_0001557)

Set type: cell line
Association: gene-cell line associations by differential expression of gene across cell lines
Measurement: gene expression by microarray

High expression (509):
CRNN, ZBTB7C, IL1RN, TMPRSS11B, TGM1, C10orf67, KRT13, TYSND1, RYR1, ANXA11, KCTD1, H3C8, ETFA, WNT7B, KRT15, USH1G, SLC25A5, HOXA11-AS, MRPS5, BICD2, CROCC, TMEM107, CHCHD1, KRT4, KRTAP3-3,
EGFL6, GTPBP8, HNRNPH3, STON1, DLG5, FOXL2, GAPVD1, KLK9, COX7C, WNK1, DUOX1, GAN, TMEM160, NANS, TMPRSS11E, LOC284023, KLK10, FLG2, KRT84, CD200R1, LYLDT1, RPTN, CAPN14, OTUD1, PRADC1,
LAMTOR4, TRMO, SPRR3, KCNK10, NDUFA8, KRT10, NDUFA1, BAHD1, IPPK, GJB6, STOX1, KLK8, CLDN8, PPP2CA, KRT36, DLX3, ZCCHC13, PLCB3, HOXA13, CASZ1, MTMR1, RASIP1, OLFML2A, ARSI, CHADL,
PITPNM3, ARHGAP35, PITX1, DUOXA1, DHRS1, CCDC80, POLR3A, S100A8, MPP2, COMTD1, FAT2, CLCA4, DDX50, LOC339807, SLC25A35, KRT5, AOPEP, VPS26A, ABCC5, STARD5, C20orf144, STAG3L4, SLC47A2, PLCH2, NTN5,
KRT9, MAB21L3, S100A12, CYMP, COX5B, DAB2IP, ACTR1B, IL20RB, BAZ1B, EPB41L4A, MRRF, MRPS16, LOC100506374, WNT4, EIF4EBP2, ABCF3, KRTAP3-1, NKAPP1, SPINK7, SERPINB13, ASZ1, S1PR5, GGT6, LY6D, VRTN,
LCE1B, ATP1B3, VGLL2, PPP2R2B, TSPAN14, NIBAN2, SLC7A1, ATP5MC1, SLC52A1, SET, PTPN1, GRIN2C, CAPN11, KRT85, HSD17B1, SLC39A2, JAG2, ADK, MICALL1, WFDC5, BORCS6, RIPK4, PSMD10, WNT10A, RAET1E,
DDT, ACIN1, SHMT1, ABO, TREX1, P2RY1, NDUFC1, INSYN1, TMEM250, SUPV3L1, LORICRIN, TXNDC17, AVP, PROK1, CEACAM7, PLEKHH3, HIBADH, RNF126P1, OSTF1, MXRA5, DUOX2, PHLDB3, PRRG4, VSIR, ERC1,
FAM185A, SSNA1, DSC3, GBP6, KIFBP, CHST3, SPINK5, TRPV1, GCNT1, KCNK7, ANAPC16, C6orf132, KIF20A, NUDT18, CXCL14, CALML3, UBAC1, MCU, NOTCH1, KLK13, NRBF2, GLS2, NKX2-8, SMAD5-AS1, NPNT,
CDR2L, PRR30, MSANTD1, BCO2, FAM99B, CNFN, COX4I1, OIP5, NSDHL, TRUB2, LOC100130987, DNAJC17, ZSWIM8, BDKRB2, VSNL1, FGFR3, ARHGEF37, SDR9C7, KCNE2, RTL10, CDK9, PRXL2A, LOC283335, DAPL1, PSAPL1,
CASKIN2, KLK11, PDCL2, PSPN, PMPCA, MTLN, LCE3D, LRRC45, JMJD7, SPINK6, CFAP44, LACRT, ZHX1, CAMK2A, DLK2, ISY1, MAPKBP1, KRT6C, SRP14, RAB27B, PLEKHM1, TEF, HIGD2A, RMP64, FANCC,
USP31, PHPT1, CECR7, RHBDD3, HMGA1P4, ABHD16B, RAB40B, NDUFS7, CEMP1, SLURP1, SIVA1, ENDOU, CSH2, BHMT, SEC24C, RCC2, FAM47B, ANXA7, CDRT15L2, PSKH1, OLR1, SUCLG1, EPN2, LOC100506813, GPT,
DNA2, SPATA3, RFC2, SLC7A8, IGSF9, ETFB, TMEM40, LHX3, FBXW5, INSL5, ANP32B, ENDOG, ANOS1, TOM1L2, COL17A1, LOC100507516, TENT5B, DEPDC5, MAPK4, SOWAHC, ARHGEF3, SPINK13, LRRC8A, HAPLN2, LOC284600,
DUSP11, ADH7, CCDC3, APOBEC3A, P2RX3, PAQR7, GCOM1, SULT2B1, MCC, FOXN1, TRIM54, XRCC1, RHBDL2, SFTPD, VWF, KRT1, OR2B6, ZNF414, PCSK5, IFNE, KIAA0513, PGBDF, ACE2, GABRA4, RASSF9,
TRARG1, NUP214, GPR87, DBI, TCF20, FGFBP1, PKP1, HES2, MDH1, SRRM3, CYP4B1, C9orf40, PPP1R14C, BRCC3, HR, CLMB, ZDHHC12, TXNRD2, ZDHHC8BP, SREBF1, ATP5F1B, TPRXL, MID2, NUP85, ANKRD11,
PLA2G4F, FBXW2, DENND10P1, UNC45A, LINC00479, SPR, KRT40, RABGAP1, TSSK6, SAR1A, SPRR1A, CAMSAP2, PAX9, SPRR1B, PRR35, MTCP1, SAP30L, S100A9, KRT16, BBS2, GTF3C5, EDN2, IL36G, CMC4, NFAM1,
KTN1, EOLA2, GAL3ST4, CCDC127, ADO, PHYHIP, CSTA, WDR81, PDZD2, HOMEZ, COG4, ADAMTSL5, MRPS7, NIPBL, MFN2, UBP1, AMOTL1, SLC25A11, TNK1, ETV2, HPGD, LLGL1, COX6B1, SLC31A2, TMEM270,
DNAJB12, H2BC10, MAP2K1, SF3B3, KRT2, TMEM11, TRPV6, RNF7, KREMEN1, GNRH2, KRT78, MAST4, TMPRSS11D, COQ9, FDXR, SNTB2, KDF1, NOS1, MCEE, CES4A, EFS, ARRDC1-AS1, CDC50B, FMR1, KIAA0753,
LINC00482, CORO2A, PGD, CACUL1, GGN, SCPEP1, EGFLAM, ESRRA, NXNL1, MAP3K6, NPY4R, KHDC3L, TSPAN15, POLR2J4, ZAR1, CIMAP1D, TOX4, FAM111B, RGS12, CYP26A1, IGLV4-3, GCLC, H4C6, STARD7, MARVELD3,
TET2, XPA, PLS3, CDC37L1, MXD3, PPARGC1B, ZBTB43, NMRK2, C2CD4C, ZMYND15, IL38, SYBU, OLFM4, IVD, HAS3, SCIN, KLC3, INPP5J, DSG1, PLEKHG3, MOB3B, SCNN1G, FAM3D, MRPS11, BMP7,
GGCT, SYNE2, AJUBA, TRIM29, LEMD1, GJC2, TMED8, PEX6, KEL, SFXN5, PLXNA2, DHDH, NR6A1, GALNT18, IVL, NDUFAF8, LAMB4, KCNH3, TTLL11, DYNLT2B, ERG28, FOXE1, TBX4, LRRC3, KRT17,
BRD8, CRCP, LMAN2, C22orf31, TSC1, HOXD10, SLC60A1, UCK1, TMEM102

Low expression (460):
KCTD13, TUSC7, BTNL8, CALR, NUP210P1, C7, FANCF, FRRS1L, PEX19, TRIM51, SPAM1, INO80E, STK40, TAFA2, TBXT, PAK3, ADH1A, LOC100505718, PPP3R2, DNAJC10, B3GALT1, CTCFL, CDIPT, LOC727944, POFUT2,
PLPPR1, NMBR, PIP4P2, MC5R, SLAMF6, ZNF208, NCSTN, DCAF15, LOC100507468, RANBP3L, CD1E, SYPL2, ECI2, LRRC55, GKN2, CERS2, BCKDK, OPRM1, DNAJC5G, LOC729506, ZMYND8, LRRK1, ZNF660, FLJ31104, SF3B4,
SLC4A2, GLB1L, CCSER2, GLYAT, SMIM21, RELN, C20orf203, ERICH6, LOC100652931, CIDEB, DARS1, SLC35D4, MIA3, PSG11, TDRG1, SLC14A2, CNBD1, MAP1LC3C, SERPINA7, CECR3, ZKSCAN5, LYSMD1, SLIT2-IT1, C20orf202, TRPC3,
PRKCSH, SPIN4, PRKN, SLC25A32, CSGALNACT2, CAPN9, ASTN2, RUSF1, WAPL, BANF1, PDE1B, ZNF764, IL2RA, ZNF827, LINC02860, CHRM2, ANKAR, NKAIN3, TMEM219, CBLL1, PPP1R11, EMCN, ZKSCAN3, SPIN3, KLRD1,
PPP4C, PICALM, MYLK4, FBXL19, SNORC, SYCP3, SULT1B1, VN1R2, HRH4, IL12B, C17orf67, CACNA2D4, RRH, COL1A2, MAML2, CGA, PCGF1, COL10A1, MAZ, CXCL6, SMPX, ECHDC2, LINC00471, RPRM, TDRD1,
LHFPL5, CXCL10, TBC1D10B, ARL9, PRR14, CUL7, CFL1, TAAR9, GPM6A, ACADL, RGS22, LOC284933, ST18, SAMD14, RIPK1, MST1L, GYS2, PKHD1, CPED1, C6, TIGD4, XYLB, OR51B5, MOSPD3, LINC00051,
MAD1L1, MTMR8, MTHFD1L, ARHGEF9, PBDC1, OR2B2, MYDGF, HS3ST2, ZNF253, MS4A6A, GDAP2, KRABD5, GPR19, MEDAG, SNRNP27, SH2B3, STK4, CTNS, PHETA2, ASB12, EPS15L1, IFNA16, SERHL2, THSD7A, SEC23A,
ROBO2, STAG3, CP, DPP6, BROX, GVINP1, MORC2-AS1, CBLN1, CRTAM, SNHG11, KRT25, PTPRB, FLJ39080, OR2K2, LHFPL3, IL12RB2, MGC16275, PEX5L, HECTD3, IRF2BP1, GALNT15, ZNF93, CDH10, ATP6AP1L, STAC,
GRPR, CCDC7, OR51I2, CD200, SRPRA, LINC00161, KCNMB2, TMED5, C3orf18, KRTAP1-5, TMEM214, PTP4A1, LDAH, ARL10, DRAP1, MED12, TAAR2, CCN4, LIN7A, PPFIA2, HTRA4, OR1D2, MIR9-1HG, RLN2, SNX13,
GYPB, LOC100506999, VPS33A, NOVA1, OR10H3, LOC441025, ABHD12B, ERI3, ZNF583, LOC100130357, SEPHS2, QRFPR, LINC00520, PTN, LINC00330, TSHB, SLC9A7, KRTAP4-12, RHOQ, ZNF154, ROBO3, ACTN2, LOC100134368, LOC400620, UAP1,
ASB14, REG1CP, SCAMP3, DEFB132, GAB3, IFNL2, UPRT, LINC01558, OR10A5, GASK1B, LMAN1, RGN, SF3A2, PACC1, ZNF267, MAN1A1, PRMT5-AS1, RSPH4A, ZNF26, PLK1, OPALIN, TRAV39, LRRC72, KRTAP4-2, ZNF689,
COL15A1, HOXA2, CXCL3, PIK3AP1, ANKRD30A, FAM217B, SCARB1, SACS-AS1, SH3BGRL, CD8A, ZNF768, SLC16A4, GIMAP6, SLC4A8, ARL11, SPNS1, SLC8A2, GASK1A, ADIPOR1, SLC10A1, RGS7, CLEC4D, FGFBP2, PWRN2, NT5DC3,
OSGIN2, ADGRE1, POLR3C, DYNC1LI1, COPB1, PDK1, LOC100128164, MLF1, UBXN11, LOC100506319, ALG8, ADAM18, TRDC, EIF2AK1, TUFM, TAF6, LYZ, LOC1720, CXorf65, MGST1, BET1, GPR15, LHFPL1, CMTM7, MARCHF1,
MAGED1, DDX42, FDXACB1, SAMSN1, PVRIG, AK8, FUT9, ZNF80, RGS4, TNPO3, CCNA1, FSD1L, IKZF3, DNAJC24, SNAPC2, RENBP, ZNF280B, IGSF5, UQCC6, GTF3A, TRAF1, AZIN1, LOC100507140, PFDN4, HS2ST1,
TEX15, ATRNL1, RHBDD1, ABCB9, TRAV40, OR5AK4P, ZNF568, GNB1, LINC00474, SWT1, CCDC181, TMEM150A, KRT24, CLCN4, ZNF83, DDX10, ST3GAL3, CHRNA9, ENTPD5, LDHAL6A, P2RY13, FBXW11, TRAPPC1, SPRTN, SLC50A1,
RNF19A, ATAD1, ERLIN1, TMCO5A, ERP29, CCDC163, HFM1, RRP15, PTPN11, NDST4, HIF3A, ZNF85, EXOC2, MZT1, VIRMA, LOC100506236, GNPAT, PTPN7, ZNF329, TTC21A, GLRA3, PLPP4, APBB1, TTC41P, LECT2,
GRM7, CCDC124, SMAP2, FMN2, NTNG1, PAX4, GALC, NXPH2, FLJ32790, TRPV5, FARSB, SNX27, ZNF587B, MIAT, FURIN, ZNF274, F9, PRSS3, NAV3, MAPRE1, GUCY1A1, MAP3K20-AS1, HAS2, FTL, ADGRE3,
ZNF718, CLIC4, CNDP1, CPM, PEG3, LOC100505715, DUS4L, MAP3K7, ZNF233, PI15, HELB, HSPA13, TMPRSS15, UTS2, BRINP3, ADAMTS3, FNDC3A, BZW2, ITM2A, RGS7BP, UTP25, LSAMP, STPG2, DDOST, RNGTT,
SERPINC1, LRRC39, TMEM209, FGA, MAGEL2, ADGRB3, RNF214, GTPBP2, BPIFA4P, PHYHIPL
